segmental plate (part 1 of 2)
Danio rerio, Alliance of Genome Resources curated wild-type expression

Unsegmented field of paraxial mesoderm present posterior to the most recently formed somite pair, from which somites will form.

Identifier: ZFA:0000279
Synonyms: presomitic mesoderm; PSM
Parent terms: is a anatomical entity; is a portion of tissue; part of paraxial mesoderm
Child terms with annotated genes: adaxial cell (407)
Aspect: zebrafish anatomy

Genes expressed here (433):
- aamp: (Segmentation:10-13 somites, RNA in situ); (Segmentation:5-9 somites, RNA in situ); 1 more
- abca1a: (Segmentation:10-13 somites, RNA in situ); (Segmentation:5-9 somites, RNA in situ); 1 more
- abca1b: (Segmentation:14-19 somites, RNA in situ)
- acta1b: (Segmentation:14-19 somites, RNA in situ) PMID:19141670; (Segmentation:10-13 somites, RNA in situ) PMID:19141670; 2 more
- actc1b: (Segmentation:10-13 somites, RNA in situ) PMID:16386728
- actn3a: (Segmentation:5-9 somites, RNA in situ) PMID:22253474; (Segmentation:10-13 somites, RNA in situ) PMID:22253474
- actn3b: (Segmentation:10-13 somites, RNA in situ) PMID:22253474
- adkb: (Segmentation:10-13 somites, RNA in situ); (Segmentation:1-4 somites, RNA in situ); 1 more
- ahcyl2b: (Segmentation:10-13 somites, RNA in situ); (Segmentation:5-9 somites, RNA in situ); 1 more
- akap12b: (Segmentation:10-13 somites, RNA in situ) PMID:17575056; (Segmentation:14-19 somites, RNA in situ) PMID:17575056; 1 more
- akap1b: (Segmentation:1-4 somites, RNA in situ); (Segmentation:10-13 somites, RNA in situ); 2 more
- alcamb: (Segmentation:14-19 somites, RNA in situ) PMID:16750657; (Segmentation:5-9 somites, RNA in situ) PMID:16750657
- aldh1a2: (Segmentation:26+ somites, RNA in situ) PMID:21761484; (Segmentation:5-9 somites, RNA in situ) PMID:21761484; 2 more
- aldoaa (aldolase, fructose-bisphosphate A a): (Segmentation:14-19 somites, RNA in situ); (Segmentation:20-25 somites, RNA in situ)
- alpi.1: (Segmentation:20-25 somites, RNA in situ); (Segmentation:14-19 somites, RNA in situ); 2 more
- anxa11a: (Segmentation:14-19 somites, RNA in situ)
- apela: (Gastrula:Bud, RNA in situ) PMID:31223282
- aplnra (apelin receptor a): (Segmentation:14-19 somites, RNA in situ) PMID:17085078
- aplnrb: (Segmentation:1-4 somites, RNA in situ) PMID:17336906; (Segmentation:5-9 somites, RNA in situ) PMID:17336906; 1 more
- appa: (Pharyngula:Prim-5, RNA in situ) PMID:11862463; (Segmentation:14-19 somites, RNA in situ) PMID:11862463; 1 more
- arl4aa (ARF like GTPase 4Aa): (Segmentation:10-13 somites, RNA in situ); (Segmentation:1-4 somites, RNA in situ); 2 more
- arl5c: (Segmentation:5-9 somites, RNA in situ); (Segmentation:1-4 somites, RNA in situ); 1 more
- atp1b1a: (Segmentation:5-9 somites, RNA in situ); (Segmentation:10-13 somites, RNA in situ); 1 more
- atp1b3a (ATPase Na+/K+ transporting subunit beta 3a): (Segmentation:10-13 somites, RNA in situ); (Segmentation:1-4 somites, RNA in situ); 1 more
- atp5mc3b: (Segmentation:1-4 somites, RNA in situ); (Segmentation:10-13 somites, RNA in situ); 1 more
- axin2: (Segmentation:10-13 somites, RNA in situ) PMID:23533179
- bhik (bhikhari): (Segmentation:14-19 somites, RNA in situ)
- btg2: (Segmentation:5-9 somites, RNA in situ); (Segmentation:1-4 somites, RNA in situ); 2 more
- btg3: (Segmentation:1-4 somites, RNA in situ); (Segmentation:10-13 somites, RNA in situ); 1 more
- bysl: (Segmentation:5-9 somites, RNA in situ); (Segmentation:10-13 somites, RNA in situ); 1 more
- c1qbp: (Segmentation:1-4 somites, RNA in situ); (Segmentation:5-9 somites, RNA in situ); 1 more
- cap1: (Segmentation:10-13 somites, RNA in situ) PMID:17689522; (Segmentation:5-9 somites, RNA in situ) PMID:17689522; 1 more
- carm1: (Segmentation:14-19 somites, RNA in situ) PMID:22016767; (Segmentation:10-13 somites, RNA in situ) PMID:22016767; 1 more
- ccdc86: (Segmentation:1-4 somites, RNA in situ); (Segmentation:10-13 somites, RNA in situ); 1 more
- cdh2: (Segmentation:1-4 somites, RNA in situ) PMID:18045497; (Segmentation:14-19 somites, RNA in situ) PMID:30889190
- cdkn1ca: (Segmentation:14-19 somites, RNA in situ) PMID:21147088; (Segmentation:10-13 somites, RNA in situ) PMID:21147088
- cdx1a: (Segmentation:1-4 somites, RNA in situ) PMID:15708563; (Segmentation:5-9 somites, RNA in situ) PMID:15708563; 1 more
- cdx4: (Segmentation:5-9 somites, RNA in situ) PMID:15708563; (Segmentation:14-19 somites, RNA in situ) PMID:15708563; 2 more
- cebp1: (Segmentation:14-19 somites, RNA in situ)
- celf1: (Segmentation:5-9 somites, RNA in situ); (Segmentation:10-13 somites, RNA in situ); 1 more
- chrd: (Segmentation:10-13 somites, RNA in situ) PMID:19236859; (Segmentation:1-4 somites, RNA in situ) PMID:19236859
- chuk: (Segmentation:14-19 somites, RNA in situ) PMID:22609198; (Segmentation:1-4 somites, RNA in situ) PMID:16051172
- clic4: (Segmentation:5-9 somites, RNA in situ); (Segmentation:1-4 somites, RNA in situ); 2 more
- cmss1 (cms1 ribosomal small subunit homolog): (Segmentation:5-9 somites, RNA in situ); (Segmentation:10-13 somites, RNA in situ); 1 more
- cnp: (Segmentation:14-19 somites, RNA in situ)
- cpa6: (Pharyngula:Prim-5, RNA in situ) PMID:20885977
- crabp2b: (Segmentation:10-13 somites, RNA in situ); (Segmentation:1-4 somites, RNA in situ) PMID:15661643; 4 more
- crebbpa (CREB binding lysine acetyltransferase a): (Segmentation:14-19 somites, RNA in situ) PMID:26260685
- ctsk: (Pharyngula:Prim-5, RNA in situ) PMID:24567948
- cxcr4a: (Segmentation:20-25 somites, RNA in situ) PMID:28701377
- cxcr4b: (Segmentation:14-19 somites, RNA in situ) PMID:17517144; (Segmentation:20-25 somites, RNA in situ) PMID:17517144; 3 more
- dact1: (Segmentation:10-13 somites, RNA in situ) PMID:15188426
- dag1: (Segmentation:5-9 somites, RNA in situ) PMID:18632251
- ddit4: (Segmentation:1-4 somites, RNA in situ); (Segmentation:10-13 somites, RNA in situ); 2 more
- ddx18: (Segmentation:1-4 somites, RNA in situ); (Segmentation:10-13 somites, RNA in situ); 2 more
- ddx21: (Segmentation:5-9 somites, RNA in situ); (Segmentation:1-4 somites, RNA in situ); 1 more
- desma (desmin a): (Segmentation:5-9 somites, RNA in situ); (Segmentation:10-13 somites, RNA in situ); 2 more
- dlc: (Segmentation:20-25 somites, RNA in situ) PMID:36827861; (Segmentation:5-9 somites, RNA in situ) PMID:16760970; 53 more
- dld (deltaD): (Pharyngula:Prim-5, RNA in situ) PMID:25170925; (Pharyngula:Prim-5, RNA in situ) PMID:9425132; 17 more
- dlst: (Segmentation:1-4 somites, RNA in situ); (Segmentation:5-9 somites, RNA in situ); 1 more
- dmrt2a: (Pharyngula:Prim-5, RNA in situ) PMID:18358846; (Segmentation:10-13 somites, RNA in situ); 7 more
- dnaja: (Segmentation:5-9 somites, RNA in situ); (Segmentation:1-4 somites, RNA in situ); 1 more
- dnajc2 (DnaJ heat shock protein family (Hsp40) member C2): (Segmentation:5-9 somites, RNA in situ); (Segmentation:10-13 somites, RNA in situ); 1 more
- dnmt3bb.1: (Segmentation:14-19 somites, RNA in situ) PMID:24509247
- dnttip2: (Segmentation:10-13 somites, RNA in situ); (Segmentation:5-9 somites, RNA in situ); 1 more
- draxina: (Gastrula:Bud, RNA in situ) PMID:22265871
- dtl: (Segmentation:5-9 somites, RNA in situ); (Segmentation:1-4 somites, RNA in situ); 1 more
- dusp1: (Segmentation:5-9 somites, RNA in situ); (Segmentation:10-13 somites, RNA in situ); 1 more
- dusp6: (Segmentation:5-9 somites, RNA in situ) PMID:18261720; (Segmentation:10-13 somites, RNA in situ) PMID:18261720
- efemp2b: (Segmentation:14-19 somites, RNA in situ)
- efna1b: (Segmentation:10-13 somites, RNA in situ) PMID:13678588
- efnb2a: (Segmentation:10-13 somites, RNA in situ) PMID:13678588; (Segmentation:10-13 somites, RNA in situ) PMID:15766754
- efnb2b: (Segmentation:10-13 somites, RNA in situ) PMID:13678588
- eif2s1b: (Segmentation:1-4 somites, RNA in situ); (Segmentation:10-13 somites, RNA in situ); 1 more
- eif3ja: (Segmentation:5-9 somites, RNA in situ); (Segmentation:10-13 somites, RNA in situ); 1 more
- eif4a2: (Segmentation:1-4 somites, RNA in situ); (Segmentation:10-13 somites, RNA in situ); 1 more
- eif4e1b: (Segmentation:1-4 somites, RNA in situ) PMID:10653355
- eif4ebp3l: (Segmentation:5-9 somites, RNA in situ); (Segmentation:10-13 somites, RNA in situ); 1 more
- eif6: (Segmentation:1-4 somites, RNA in situ); (Segmentation:5-9 somites, RNA in situ); 1 more
- elob: (Segmentation:10-13 somites, RNA in situ); (Segmentation:5-9 somites, RNA in situ); 1 more
- epha4a: (Segmentation:10-13 somites, RNA in situ) PMID:13678588; (Segmentation:10-13 somites, RNA in situ) PMID:15766754
- epha7: (Segmentation:14-19 somites, RNA in situ) PMID:8806819
- ephb3a (eph receptor B3a): (Segmentation:5-9 somites, RNA in situ); (Segmentation:1-4 somites, RNA in situ); 1 more
- ephb3b: (Segmentation:5-9 somites, RNA in situ); (Segmentation:10-13 somites, RNA in situ); 1 more
- etv4 (ETS variant transcription factor 4): (Segmentation:1-4 somites, RNA in situ) PMID:17239227; (Segmentation:1-4 somites, RNA in situ); 7 more
- etv5a: (Segmentation:10-13 somites, RNA in situ); (Segmentation:1-4 somites, RNA in situ); 1 more
- etv5b: (Segmentation:14-19 somites, RNA in situ); (Segmentation:5-9 somites, RNA in situ); 7 more
- exosc4: (Segmentation:1-4 somites, RNA in situ); (Segmentation:5-9 somites, RNA in situ); 1 more
- fam49al: (Segmentation:5-9 somites, RNA in situ); (Segmentation:14-19 somites, RNA in situ); 2 more
- fbl: (Segmentation:1-4 somites, RNA in situ); (Segmentation:10-13 somites, RNA in situ); 1 more
- fbxo5: (Segmentation:10-13 somites, RNA in situ) PMID:18480162
- fgf13b: (Segmentation:10-13 somites, RNA in situ); (Segmentation:5-9 somites, RNA in situ); 2 more
- fgf17: (Segmentation:10-13 somites, RNA in situ); (Segmentation:10-13 somites, RNA in situ) PMID:16316642; 2 more
- fgf3: (Segmentation:5-9 somites, RNA in situ) PMID:24595291; (Segmentation:10-13 somites, RNA in situ) PMID:24595291
- fgf8a: (Segmentation:5-9 somites, RNA in situ) PMID:24504340; (Segmentation:5-9 somites, RNA in situ) PMID:32345657; 7 more
- fgfr1a: (Segmentation:1-4 somites, RNA in situ); (Segmentation:14-19 somites, RNA in situ); 8 more
- fgfr1b: (Segmentation:20-25 somites, RNA in situ) PMID:19733072; (Segmentation:14-19 somites, RNA in situ); 5 more
- fgfr2: (Segmentation:10-13 somites, RNA in situ); (Segmentation:5-9 somites, RNA in situ); 1 more
- fgfr4 (fibroblast growth factor receptor 4): (Segmentation:10-13 somites, RNA in situ) PMID:15766754
- fgfrl1a: (Segmentation:5-9 somites, RNA in situ); (Segmentation:10-13 somites, RNA in situ); 1 more
- flot1b: (Segmentation:5-9 somites, RNA in situ) PMID:15690489; (Segmentation:14-19 somites, RNA in situ) PMID:15690489; 1 more
- flot2a: (Segmentation:10-13 somites, RNA in situ) PMID:15690489; (Segmentation:14-19 somites, RNA in situ) PMID:15690489; 1 more
- fn1a: (Segmentation:14-19 somites, RNA in situ) PMID:15809040; (Pharyngula:Prim-5, RNA in situ) PMID:15809040; 1 more
- fn1b: (Segmentation:14-19 somites, RNA in situ); (Segmentation:5-9 somites, RNA in situ); 2 more
- fosaa: (Segmentation:5-9 somites, RNA in situ) PMID:36077499
- fosab (Fos proto-oncogene, AP-1 transcription factor subunit b): (Segmentation:5-9 somites, RNA in situ) PMID:36077499
- fosl2 (FOS like 2, AP-1 transcription factor subunit): (Segmentation:5-9 somites, RNA in situ) PMID:36077499
- foxb1a: (Segmentation:5-9 somites, RNA in situ); (Segmentation:1-4 somites, RNA in situ); 1 more
- foxc1a: (Segmentation:10-13 somites, RNA in situ); (Segmentation:10-13 somites, RNA in situ) PMID:31312422; 5 more
- foxd5: (Gastrula:Bud, RNA in situ) PMID:19818746; (Segmentation:5-9 somites, RNA in situ) PMID:19818746; 1 more
- fsta (follistatin a): (Segmentation:1-4 somites, RNA in situ) PMID:31312422; (Segmentation:1-4 somites, RNA in situ); 4 more
- fstl1b: (Segmentation:5-9 somites, RNA in situ) PMID:16890217
- fthl27: (Segmentation:5-9 somites, RNA in situ); (Segmentation:1-4 somites, RNA in situ); 1 more
- ftsj3: (Segmentation:5-9 somites, RNA in situ); (Segmentation:1-4 somites, RNA in situ); 1 more
- fzd7a (frizzled class receptor 7a): (Segmentation:1-4 somites, RNA in situ); (Segmentation:5-9 somites, RNA in situ); 1 more
- fzd7b: (Segmentation:1-4 somites, RNA in situ); (Segmentation:10-13 somites, RNA in situ); 2 more
- gadd45ba: (Segmentation:1-4 somites, RNA in situ); (Segmentation:1-4 somites, RNA in situ) PMID:15623554; 4 more
- gadd45bb: (Segmentation:1-4 somites, RNA in situ) PMID:15623554; (Segmentation:10-13 somites, RNA in situ) PMID:15623554; 1 more
- gars1: (Segmentation:14-19 somites, RNA in situ)
- gas7a (growth arrest specific 7a): (Segmentation:10-13 somites, RNA in situ) PMID:23086717; (Segmentation:14-19 somites, RNA in situ) PMID:23086717
- gatm: (Segmentation:14-19 somites, RNA in situ)
- gemin5: (Segmentation:1-4 somites, RNA in situ); (Segmentation:5-9 somites, RNA in situ); 1 more
- gipc2: (Segmentation:10-13 somites, RNA in situ); (Segmentation:1-4 somites, RNA in situ); 1 more
- gjc4b: (Segmentation:5-9 somites, RNA in situ); (Segmentation:1-4 somites, RNA in situ); 3 more
- gli2a: (Segmentation:1-4 somites, RNA in situ); (Segmentation:5-9 somites, RNA in situ); 1 more
- glo1: (Segmentation:14-19 somites, RNA in situ)
- glud1b (glutamate dehydrogenase 1b): (Segmentation:14-19 somites, RNA in situ)
- gmps: (Segmentation:10-13 somites, RNA in situ); (Segmentation:1-4 somites, RNA in situ); 1 more
- gnaia (guanine nucleotide binding protein (G protein), alpha inhibiting activity polypeptide a): (Segmentation:1-4 somites, RNA in situ); (Segmentation:10-13 somites, RNA in situ); 2 more
- gnl2 (G protein nucleolar 2): (Segmentation:5-9 somites, RNA in situ); (Segmentation:10-13 somites, RNA in situ); 1 more
- greb1: (Segmentation:5-9 somites, RNA in situ); (Segmentation:10-13 somites, RNA in situ); 2 more
- grem1a: (Segmentation:10-13 somites, RNA in situ) PMID:15749084; (Segmentation:26+ somites, RNA in situ) PMID:15749084; 1 more
- grwd1: (Segmentation:1-4 somites, RNA in situ); (Segmentation:5-9 somites, RNA in situ); 1 more
- has2 (hyaluronan synthase 2): (Segmentation:10-13 somites, RNA in situ); (Segmentation:14-19 somites, RNA in situ); 5 more
- her1: (Segmentation:1-4 somites, RNA in situ) PMID:18480162; (Segmentation:1-4 somites, RNA in situ) PMID:16760970; 74 more
- her12: (Segmentation:5-9 somites, RNA in situ) PMID:17274976; (Segmentation:10-13 somites, RNA in situ) PMID:17274976; 3 more
- her15.1: (Gastrula:Bud, RNA in situ) PMID:17274976; (Segmentation:5-9 somites, RNA in situ) PMID:17274976; 5 more
- her2: (Segmentation:5-9 somites, RNA in situ) PMID:25446033; (Gastrula:Bud, RNA in situ) PMID:25446033; 1 more
- her4.1: (Pharyngula:Prim-5, RNA in situ) PMID:10101116; (Segmentation:5-9 somites, RNA in situ) PMID:17274976; 3 more
- her5: (Segmentation:10-13 somites, RNA in situ); (Segmentation:5-9 somites, RNA in situ); 1 more
- her7: (Segmentation:10-13 somites, RNA in situ) PMID:29624170; (Segmentation:1-4 somites, RNA in situ) PMID:17570355; 25 more
- hes6: (Segmentation:10-13 somites, RNA in situ) PMID:16326386; (Segmentation:10-13 somites, RNA in situ) PMID:15905406; 7 more
- hhip: (Segmentation:10-13 somites, RNA in situ) PMID:16765934
- hmcn2: (Segmentation:14-19 somites, RNA in situ)
- homeza: (Segmentation:1-4 somites, RNA in situ); (Segmentation:14-19 somites, RNA in situ); 2 more
- hoxa5a: (Segmentation:14-19 somites, RNA in situ); (Segmentation:5-9 somites, RNA in situ); 2 more
- hoxa9a: (Segmentation:1-4 somites, RNA in situ); (Segmentation:5-9 somites, RNA in situ); 1 more
- hoxb1b: (Segmentation:5-9 somites, RNA in situ); (Segmentation:10-13 somites, RNA in situ); 1 more
- hoxb4a (homeobox B4a): (Segmentation:5-9 somites, RNA in situ); (Segmentation:1-4 somites, RNA in situ); 1 more
- hoxb6a (homeobox B6a): (Segmentation:10-13 somites, RNA in situ); (Segmentation:5-9 somites, RNA in situ); 2 more
- hoxc6b: (Segmentation:10-13 somites, RNA in situ); (Segmentation:5-9 somites, RNA in situ); 1 more
- hoxc8a (homeobox C8a): (Segmentation:10-13 somites, RNA in situ); (Segmentation:1-4 somites, RNA in situ); 1 more
- hoxd11a: (Segmentation:14-19 somites, RNA in situ); (Segmentation:10-13 somites, RNA in situ); 2 more
- hs2st1a: (Segmentation:5-9 somites, RNA in situ) PMID:17195182; (Segmentation:1-4 somites, RNA in situ) PMID:17195182; 1 more
- hsp90aa1.2: (Segmentation:5-9 somites, RNA in situ); (Segmentation:1-4 somites, RNA in situ); 1 more
- hspa9: (Segmentation:1-4 somites, RNA in situ); (Segmentation:5-9 somites, RNA in situ); 1 more
- hspb1: (Pharyngula:Prim-5, RNA in situ) PMID:18037593
- hspd1: (Segmentation:14-19 somites, RNA in situ); (Segmentation:10-13 somites, RNA in situ); 2 more
- hspe1 (heat shock protein family E (Hsp10) member 1): (Segmentation:1-4 somites, RNA in situ); (Segmentation:5-9 somites, RNA in situ); 1 more
- id1: (Segmentation:5-9 somites, RNA in situ); (Segmentation:10-13 somites, RNA in situ); 2 more
- id2a: (Segmentation:10-13 somites, RNA in situ) PMID:16252281
- ifrd2: (Segmentation:5-9 somites, RNA in situ); (Segmentation:1-4 somites, RNA in situ); 1 more
- il17rd: (Segmentation:5-9 somites, RNA in situ); (Segmentation:14-19 somites, RNA in situ); 2 more
- im:7135980: (Segmentation:1-4 somites, RNA in situ); (Segmentation:5-9 somites, RNA in situ); 1 more
- im:7140684: (Segmentation:1-4 somites, RNA in situ); (Segmentation:5-9 somites, RNA in situ); 1 more
- im:7141212: (Segmentation:10-13 somites, RNA in situ); (Segmentation:5-9 somites, RNA in situ); 2 more
- im:7145019: (Segmentation:5-9 somites, RNA in situ); (Segmentation:1-4 somites, RNA in situ); 1 more
- im:7158469: (Segmentation:14-19 somites, RNA in situ)
- im:7160147: (Segmentation:1-4 somites, RNA in situ); (Segmentation:10-13 somites, RNA in situ); 1 more
- im:7160493: (Segmentation:14-19 somites, RNA in situ); (Segmentation:10-13 somites, RNA in situ); 2 more
- imp4: (Segmentation:1-4 somites, RNA in situ); (Segmentation:10-13 somites, RNA in situ); 1 more
- impdh2: (Segmentation:1-4 somites, RNA in situ); (Segmentation:10-13 somites, RNA in situ); 1 more
- incenp: (Segmentation:10-13 somites, RNA in situ); (Segmentation:5-9 somites, RNA in situ); 1 more
- ip6k2a: (Segmentation:5-9 somites, RNA in situ); (Segmentation:1-4 somites, RNA in situ); 1 more
- ism1: (Gastrula:Bud, RNA in situ) PMID:33367974; (Segmentation:10-13 somites, RNA in situ) PMID:33367974
- itga5: (Segmentation:5-9 somites, RNA in situ) PMID:15809040; (Segmentation:5-9 somites, RNA in situ); 4 more
- jag2b (jagged canonical Notch ligand 2b): (Segmentation:10-13 somites, RNA in situ); (Segmentation:5-9 somites, RNA in situ); 2 more
- kank2: (Segmentation:10-13 somites, RNA in situ) PMID:27292017
- kars1: (Segmentation:1-4 somites, RNA in situ); (Segmentation:5-9 somites, RNA in situ); 1 more
- kcnj19a: (Pharyngula:Prim-5, RNA in situ) PMID:34558132; (Segmentation:5-9 somites, RNA in situ) PMID:34558132
- kcnj19b: (Segmentation:5-9 somites, RNA in situ) PMID:34558132
- kcnn1b (potassium calcium-activated channel subfamily N member 1b): (Pharyngula:Prim-5, RNA in situ) PMID:33728688
- kcnn3: (Pharyngula:Prim-5, RNA in situ) PMID:33728688
- kdm7aa: (Segmentation:5-9 somites, RNA in situ); (Segmentation:1-4 somites, RNA in situ); 1 more
- khdrbs1b: (Segmentation:10-13 somites, RNA in situ); (Segmentation:5-9 somites, RNA in situ); 1 more
- kitlga: (Segmentation:20-25 somites, RNA in situ) PMID:17257055
- lama1: (Pharyngula:Prim-5, RNA in situ) PMID:27856309
- large2: (Gastrula:Bud, RNA in situ) PMID:18632251; (Segmentation:1-4 somites, RNA in situ) PMID:18632251; 1 more
- larp6a: (Segmentation:5-9 somites, RNA in situ) PMID:19481601; (Segmentation:10-13 somites, RNA in situ) PMID:19481601
- lars1b: (Segmentation:5-9 somites, RNA in situ); (Segmentation:10-13 somites, RNA in situ); 1 more
- lbx2 (ladybird homeobox 2): (Segmentation:1-4 somites, RNA in situ) PMID:25371059; (Segmentation:1-4 somites, RNA in situ) PMID:22077099
- lef1: (Segmentation:5-9 somites, RNA in situ) PMID:10446273; (Segmentation:14-19 somites, RNA in situ) PMID:10446273
- lgmn: (Segmentation:1-4 somites, RNA in situ); (Segmentation:5-9 somites, RNA in situ); 1 more
- lhfpl6: (Segmentation:10-13 somites, RNA in situ); (Segmentation:14-19 somites, RNA in situ); 2 more
- lmbr1l: (Segmentation:5-9 somites, RNA in situ); (Segmentation:14-19 somites, RNA in situ); 2 more
- lmo4b: (Segmentation:14-19 somites, RNA in situ)
- lmo4la: (Segmentation:1-4 somites, RNA in situ) PMID:14516683; (Segmentation:14-19 somites, RNA in situ)
- lnx2b: (Segmentation:5-9 somites, RNA in situ) PMID:19668196
- lratb.1 (lecithin retinol acyltransferase b, tandem duplicate 1): (Segmentation:5-9 somites, RNA in situ) PMID:17098734; (Segmentation:14-19 somites, RNA in situ) PMID:17098734
- lrpprc: (Segmentation:10-13 somites, RNA in situ); (Segmentation:1-4 somites, RNA in situ); 1 more
- lsg1: (Segmentation:5-9 somites, RNA in situ); (Segmentation:10-13 somites, RNA in situ); 1 more
- ltv1: (Segmentation:1-4 somites, RNA in situ); (Segmentation:5-9 somites, RNA in situ); 1 more
- mdfi (MyoD family inhibitor): (Segmentation:14-19 somites, RNA in situ)
- meis1a: (Segmentation:1-4 somites, RNA in situ); (Segmentation:5-9 somites, RNA in situ); 1 more
- meis1b: (Segmentation:14-19 somites, RNA in situ); (Segmentation:1-4 somites, RNA in situ); 2 more
- meox1: (Segmentation:5-9 somites, RNA in situ) PMID:25119043; (Segmentation:10-13 somites, RNA in situ) PMID:25725067; 1 more
- mespaa: (Gastrula:Bud, RNA in situ) PMID:22723933; (Segmentation:1-4 somites, RNA in situ) PMID:18332117; 18 more
- mespab: (Segmentation:14-19 somites, RNA in situ) PMID:25417113; (Segmentation:5-9 somites, RNA in situ) PMID:25259583; 5 more
- mespba: (Segmentation:14-19 somites, RNA in situ) PMID:29879477; (Segmentation:14-19 somites, RNA in situ) PMID:16326386; 35 more
- mespbb: (Segmentation:5-9 somites, RNA in situ) PMID:25725067; (Segmentation:1-4 somites, RNA in situ) PMID:22562204; 5 more
- metrnla (meteorin like, glial cell differentiation regulator a): (Segmentation:5-9 somites, RNA in situ); (Segmentation:1-4 somites, RNA in situ); 2 more
- mllt3: (Segmentation:1-4 somites, RNA in situ); (Segmentation:10-13 somites, RNA in situ); 1 more
- mmp14a: (Segmentation:10-13 somites, RNA in situ); (Segmentation:5-9 somites, RNA in situ); 1 more
- mrps27: (Segmentation:1-4 somites, RNA in situ); (Segmentation:5-9 somites, RNA in situ); 1 more
- msgn1: (Segmentation:5-9 somites, RNA in situ) PMID:23172917; (Segmentation:10-13 somites, RNA in situ) PMID:23172917; 16 more
- mt-nd2: (Segmentation:5-9 somites, RNA in situ); (Segmentation:1-4 somites, RNA in situ); 1 more
- mtfr2 (mitochondrial fission regulator 2): (Segmentation:10-13 somites, RNA in situ); (Segmentation:1-4 somites, RNA in situ); 1 more
- mtr: (Segmentation:10-13 somites, RNA in situ); (Segmentation:5-9 somites, RNA in situ); 1 more
- mustn1a: (Segmentation:14-19 somites, RNA in situ) PMID:27565701
- mustn1b: (Segmentation:14-19 somites, RNA in situ) PMID:27565701
- mybbp1a: (Segmentation:10-13 somites, RNA in situ); (Segmentation:1-4 somites, RNA in situ); 1 more
- mybphb: (Segmentation:14-19 somites, RNA in situ)
- myf5: (Segmentation:10-13 somites, RNA in situ) PMID:16386728; (Segmentation:10-13 somites, RNA in situ) PMID:11456450; 26 more
